GO term: regulation of vascular permeability
Species: Xenopus tropicalis
Database: Gene Ontology annotations
Description: Any process that modulates the extent to which blood vessels can be pervaded by fluid.
Identifier: GO:0043114
Parent terms: is a vascular process in circulatory system; is a regulation of biological quality; part of blood circulation
Child terms with annotated genes: positive regulation of vascular permeability (3); regulation of blood-brain barrier permeability (3)
Aspect: biological process
Evidence codes: IBA biological aspect of ancestor; IEA electronic annotation

Genes annotated directly (2):
- plvap (plasmalemma vesicle associated protein): involved in, IBA
- hrh1 (histamine receptor H1): acts upstream of or within, IEA

Further genes annotated to more specific terms (3):
- tjp3 (tight junction protein 3)
- tjp2 (tight junction protein 2)
- tjp1 (tight junction protein 1)
